# Hyperparathyroidism

Organism: Homo sapiens
Source: Enrichr library Jensen DISEASES
Set type: genes associated with a disease
Resource: http://diseases.jensenlab.org/

Genes (38):
ACP5 ADCY10 ALB AP2S1 ATRN B2M BGLAP CALCA CASR CCND1 CDC73 CHGA CYP24A1 CYP27B1 EMP1 EPO FGF23 GALNT3 GAST GC GCM2 IGF1 INS KL KNTC1
MGAM OSMR PHEX PRL PTH PTHLH REN RET S100G SOST TNFRSF11B TNFSF11 VDR
